commissure variant
Caenorhabditis elegans, WormBase phenotype annotations

Animals display variations in the structure, organization or path of the part of the axon that forms a bridge between body regions, compared to that in control animals.

Identifier: WBPhenotype:0001226
Parent terms: is a axon trajectory variant
Child terms with annotated genes: cord commissures variant (121); commissure absent (11)

Genes whose perturbation gives this phenotype (9):
- bub-1 (Mitotic checkpoint serine/threonine-protein kinase bub-1): (allele) WBPaper00033465
- hmr-1 (Cadherin-related hmr-1): (RNAi) WBPaper00005031
- unc-34 (VASP tetramerization domain-containing protein;VASP_tetra domain-containing protein;WH1 domain-containing protein): (allele) WB:WBVar00143110
- unc-40 (Netrin receptor unc-40): (allele) WBPaper00032907; (allele) WB:WBVar00143078
- unc-62 (Homeobox protein unc-62): (allele) WB:WBVar00143365
- unc-68 (Ryanodine receptor): (allele) WB:WBVar00143321
- unc-69 (Short coiled-coil protein;Short coiled-coil protein homolog): (allele) WB:WBVar00143321
- unc-71 (Disintegrin and metalloproteinase domain-containing protein unc-71): (allele) WB:WBVar00143287
- unc-73 (CRAL-TRIO domain-containing protein;DH domain-containing protein;Rho guanine nucleotide exchange factor 26;Triple functional domain protein): (allele) WBPaper00032907

Further genes annotated to more specific terms (127):
F26B1.8, unc-95, cepr-104.1, cic-1, rax-4, srf-9, nas-5, C37A5.11, asd-2, F54H12.2, F54D8.6, T28A8.3, hum-5, elpc-1, tbx-9, T08B2.12, pqn-20, elpc-3, capg-1, strd-1, sur-2, dsbn-1, slc-25A42, pst-1, lbp-5,
rpl-17, ZC262.7, mdt-18, let-355, ced-1, unc-50, B0041.8, lem-3, grl-22, nmy-2, unc-13, unc-6, unc-70, srf-8, cup-2, tkr-1, golg-4, chtb-1, mdt-8, smd-1, Y48G1C.8, K06A4.15, hse-5, fbxb-93, sax-3,
dpy-22, dhs-9, srf-4, syx-16, F47B3.1, Y37H9A.1, T04C9.2, C09D4.1, cdk-8, Y62F5A.11, eif-3.H, W03A5.1, F26E4.5, lin-39, hmg-3, cnd-1, cua-1, lin-59, zfr-1, madd-2, Y62F5A.12, let-49, unc-116, Y34D9A.3, ham-3,
set-25, ZK973.8, T15D6.9, Y55D5A.1, unc-23, lpd-3, ckr-1, ZC581.9, Y106G6A.4, C17F3.1, unc-130, wwp-1, T24D1.3, Y106G6H.8, D2007.2, F34H10.1, delm-2, pde-6, F47G4.14, unc-101, W03D8.8, klu-2, mab-20, hst-2, B0041.5,
trpp-8, F44E2.4, btb-4, coq-1, mdt-21, let-526, rnp-6, C38C10.3, unc-51, dex-1, ceh-13, rpom-1, unc-5, ceh-99, Y105E8B.9, Y56A3A.2, F47B3.6, cpn-1, C03E10.3, unc-64, C48E7.7, pry-1, epg-8, mdt-10, dpy-27,
eak-6, mdt-15
